# INTS3

Organism: Homo sapiens
Source: miEAA, TransmiR Transcription factors precursor

microRNAs (112):
hsa-mir-1306, hsa-mir-3180-2, hsa-mir-3064, hsa-mir-6739, hsa-mir-548al, hsa-mir-181a-2, hsa-mir-4522, hsa-mir-3143, hsa-mir-1343, hsa-mir-3121, hsa-mir-1281, hsa-mir-544b, hsa-mir-1843, hsa-mir-3671, hsa-mir-636, hsa-mir-3180-1, hsa-mir-548aw, hsa-mir-4695, hsa-mir-101-1, hsa-mir-612, hsa-mir-4753, hsa-mir-3122, hsa-mir-6505, hsa-mir-5087, hsa-mir-6812,
hsa-mir-4728, hsa-mir-4779, hsa-mir-6840, hsa-mir-425, hsa-mir-6755, hsa-mir-7706, hsa-mir-107, hsa-mir-3175, hsa-mir-12133, hsa-mir-580, hsa-mir-6805, hsa-mir-423, hsa-mir-7851, hsa-mir-5697, hsa-mir-3912, hsa-mir-6770-3, hsa-mir-6785, hsa-mir-1304, hsa-mir-1291, hsa-mir-3146, hsa-mir-639, hsa-mir-378j, hsa-mir-1248, hsa-mir-3153, hsa-mir-4485,
hsa-mir-8089, hsa-mir-6501, hsa-mir-191, hsa-mir-614, hsa-mir-3662, hsa-mir-10399, hsa-mir-586, hsa-mir-4315-1, hsa-mir-320a, hsa-mir-4651, hsa-mir-6508, hsa-mir-6735, hsa-mir-922, hsa-mir-12136, hsa-mir-4482, hsa-mir-623, hsa-mir-3180-3, hsa-mir-1290, hsa-mir-1908, hsa-mir-92b, hsa-mir-4741, hsa-mir-4442, hsa-mir-3130-2, hsa-mir-3184, hsa-mir-6868,
hsa-mir-5581, hsa-mir-6807, hsa-mir-148b, hsa-mir-5047, hsa-mir-4782, hsa-mir-1278, hsa-mir-3189, hsa-mir-4295, hsa-mir-7856, hsa-mir-6781, hsa-mir-3120, hsa-mir-548am, hsa-mir-3651, hsa-mir-6831, hsa-mir-6511a-1, hsa-mir-6514, hsa-mir-4523, hsa-mir-6844, hsa-mir-553, hsa-mir-181b-2, hsa-mir-3199-2, hsa-mir-942, hsa-mir-616, hsa-mir-568, hsa-mir-3198-2,
hsa-mir-567, hsa-mir-6125, hsa-mir-555, hsa-mir-186, hsa-mir-6770-1, hsa-mir-6133, hsa-mir-6077, hsa-mir-4458, hsa-mir-9898, hsa-mir-581, hsa-mir-3618, hsa-mir-8075
